INDOXYL SULFATE
Homo sapiens, Probes & Drugs

Targets (6):
- ALB (albumin): biochemical pActivity 4.52
- AMPC: biochemical pActivity 5.0
- DNAB: biochemical pActivity 5.56
- RAD51 (RAD51 recombinase): biochemical pActivity 6.81
- SLC22A6 (solute carrier family 22 member 6): cellular pActivity 4.36
- TGR: biochemical pActivity 4.7
